# ATPase-coupled transmembrane transporter activity

Organism: Sus scrofa
Source: Gene Ontology annotations
Aspect: molecular function
Evidence codes: IBA biological aspect of ancestor; IEA electronic annotation; ISS sequence or structural similarity

Primary active transporter of a solute across a membrane, via the reaction: ATP + H2O = ADP + phosphate, to directly drive the transport of a substance across a membrane. The transport protein may be transiently phosphorylated (P-type transporters), or not (ABC-type transporters and other families of transporters). Primary active transport occurs up the solute's concentration gradient and is driven by a primary energy source.

Genes annotated directly (5):
- ABCG5 (ATP binding cassette subfamily G member 5): enables, IBA; IEA
- ABCD1 (ATP binding cassette subfamily D member 1): enables, IBA; IEA
- ABCD2 (ATP binding cassette subfamily D member 2): enables, IBA; IEA
- ABCD3 (ATP binding cassette subfamily D member 3): enables, IEA; IBA
- ABCG2A (ATP binding cassette subfamily G member 2A): enables, IBA; ISS

Genes annotated directly: enables, IBA (21):
ABCA8, I3LV60, ABCA14, ABCA5, ABCB7, A0A8W4FFV6, ABCB5, ABCA12, ABCA3, ABCB1, A0A900QS94, ABCA1, A0A287AE00, ABCB8, ABCA6, ABCA4, ABCA13, ABCA7, ABCD4, ABCA9, ABCA16

Genes annotated directly: enables, IEA (12):
- ABCC3 (ATP binding cassette subfamily C member 3)
- LOC100152536 (ATP binding cassette subfamily C member 4 (PEL blood group))
- LOC106505329
- LOC110255845
- ABCC6 (ATP binding cassette subfamily C member 6)
- ABCB9 (ATP binding cassette subfamily B member 9)
- LOC100153359 (ATP-binding cassette sub-family C member 4-like)
- LOC100738425 (ATP-binding cassette sub-family C member 4)
- ABCC2 (ATP binding cassette subfamily C member 2)
- RALBP1 (ralA binding protein 1)
- LOC102167784
- LOC100518860

Further genes annotated to more specific terms (72):
- ATP13A5 (ATPase 13A5)
- ABCB11 (ATP binding cassette subfamily B member 11)
- TMEM94 (transmembrane protein 94)
- ABCC8 (ATP binding cassette subfamily C member 8)
- ATP6V0D2 (ATPase H+ transporting V0 subunit d2)
- ATP6V1H (ATPase H+ transporting V1 subunit H)
- ATP6V0E2 (ATPase H+ transporting V0 subunit e2)
- LOC100517850 (ATP-binding cassette sub-family C member 4-like)
- A0A4X1TX98
- ABCC11 (ATP binding cassette subfamily C member 11)
- ATP6V0B (ATPase H+ transporting V0 subunit b)
- ATP1A4 (ATPase Na+/K+ transporting subunit alpha 4)
- ATP6V1F (ATPase H+ transporting V1 subunit F)
- ATP1B1 (ATPase Na+/K+ transporting subunit beta 1)
- ATP2C1 (ATPase secretory pathway Ca2+ transporting 1)
- ATP6V1G2 (ATPase H+ transporting V1 subunit G2)
- ABCB6 (ATP binding cassette subfamily B member 6)
- ATP6V1C1 (ATPase H+ transporting V1 subunit C1)
- A0A287A846
- ATP13A4 (ATPase 13A4)
- ATP6V1C2 (ATPase H+ transporting V1 subunit C2)
- ABCG8 (ATP binding cassette subfamily G member 8)
- ATP6V1B1 (ATPase H+ transporting V1 subunit B1)
- ATP2B3 (ATPase plasma membrane Ca2+ transporting 3)
- A0A5G2QGM6
- ATP7A (ATPase copper transporting alpha)
- ATP2A1 (ATPase sarcoplasmic/endoplasmic reticulum Ca2+ transporting 1)
- ATP6V1B2 (ATPase H+ transporting V1 subunit B2)
- ATP6V0D1 (ATPase H+ transporting V0 subunit d1)
- ATP7B (ATPase copper transporting beta)
- ATP6V1E1 (ATPase H+ transporting V1 subunit E1)
- ABCC5 (ATP binding cassette subfamily C member 5)
- ATP6V0A4 (ATPase H+ transporting V0 subunit a4)
- ATP4A (ATPase H+/K+ transporting subunit alpha)
- ATP6V0C (ATPase H+ transporting V0 subunit c)
- LMBRD1 (LMBR1 domain containing 1)
- ATP6V1G1 (ATPase H+ transporting V1 subunit G1)
- ATP6V0E1 (ATPase H+ transporting V0 subunit e1)
- ATP1A1 (ATPase Na+/K+ transporting subunit alpha 1)
- ABCC13 (ATP binding cassette subfamily C member 13)
- TCIRG1 (T cell immune regulator 1, ATPase H+ transporting V0 subunit a3)
- ATP1A2 (ATPase Na+/K+ transporting subunit alpha 2)
- TAP2 (transporter 2, ATP binding cassette subfamily B member)
- ATP6V1E2 (ATPase H+ transporting V1 subunit E2)
- ATP2C2 (ATPase secretory pathway Ca2+ transporting 2)
- ATP6V0A1 (ATPase H+ transporting V0 subunit a1)
- CFTR (CF transmembrane conductance regulator)
- ATP6V1G3 (ATPase H+ transporting V1 subunit G3)
- SLC36A1 (solute carrier family 36 member 1)
- ATP6V1D (ATPase H+ transporting V1 subunit D)
- ABCC9 (ATP binding cassette subfamily C member 9)
- ATP2A2 (ATPase sarcoplasmic/endoplasmic reticulum Ca2+ transporting 2)
- ABCC10 (ATP binding cassette subfamily C member 10)
- ATP1A3 (ATPase Na+/K+ transporting subunit alpha 3)
- ATP2B2 (ATPase plasma membrane Ca2+ transporting 2)
- ABCC12 (ATP binding cassette subfamily C member 12)
- A0A287BA99
- ATP6V0A2 (ATPase H+ transporting V0 subunit a2)
- ATP13A1 (ATPase 13A1)
- ATP2B1 (ATPase plasma membrane Ca2+ transporting 1)
- ABCG4 (ATP binding cassette subfamily G member 4)
- ATP12A (ATPase H+/K+ transporting non-gastric alpha2 subunit)
- ATP6V1A (ATPase H+ transporting V1 subunit A)
- ATP2B4 (ATPase plasma membrane Ca2+ transporting 4)
- ABCG1 (ATP binding cassette subfamily G member 1)
- ABCA2 (ATP binding cassette subfamily A member 2)
- ATP2A3 (ATPase sarcoplasmic/endoplasmic reticulum Ca2+ transporting 3)
- ATP13A3 (ATPase 13A3)
- TAP1 (transporter 1, ATP binding cassette subfamily B member)
- ABCC1 (ATP binding cassette subfamily C member 1)
- ABCB10 (ATP binding cassette subfamily B member 10)
- ATP13A2 (ATPase cation transporting 13A2)

Identifier: GO:0042626
Synonyms: ATP-coupled transmembrane transporter activity; ATP-dependent transmembrane transporter activity; ATPase activity, coupled to transmembrane movement of substances
Parent terms: is a primary active transmembrane transporter activity; is a ATP-dependent activity
Child terms with annotated genes: ATPase-coupled monoatomic cation transmembrane transporter activity (51); ATPase-coupled carboxylic acid transmembrane transporter activity (2); ATPase-coupled lipid transmembrane transporter activity (6); ATPase-coupled ion transmembrane transporter activity (27); P-type transmembrane transporter activity (24); ABC-type transporter activity (61)
